PMC2410298__F1
Homo sapiens, Harmonizome dataset PFOCR Pathway Figure Associations 2024

TOLL-LIKE RECEPTORS REGULATION OF VIRAL INFECTION AND DISEASE (Pathway Figure Optical Character Recognition, )

Study: PMC2410298
Link: https://pfocr.wikipathways.org/figures/PMC2410298__F1.html
Set type: pathway
Association: protein-pathway associations extracted from figures in published literature
Measurement: association by literature curation

Genes (8):
TLR4, TLR7, TLR9, TLR6, TLR3, MAVS, TLR1, TLR2
